Organism: Mus musculus
Source: Mouse Genome Informatics, Mammalian Phenotype annotations of single-gene genotypes

Genes whose perturbation gives this phenotype (9):
- Abca1 (ATP-binding cassette, sub-family A member 1): Abca1<tm1Jdm>/Abca1<tm1Jdm> PMID:15026428
- Abca12 (ATP-binding cassette, sub-family A member 12): Abca12<el12>/Abca12<el12> PMID:18802465; Abca12<el12>/Abca12<+> PMID:18802465
- Abcg1 (ATP binding cassette subfamily G member 1): Abcg1<tm1Dgen>/Abcg1<tm1Dgen> PMID:17992262
- Apoa1 (apolipoprotein A-I): Apoa1<tm1Unc>/Apoa1<tm1Unc> PMID:9743230; Apoa1<tm1Bres>/Apoa1<tm1Bres> PMID:9186920; Apoa1<tm1Bres>/Apoa1<+> PMID:9186920
- Apof (apolipoprotein F): Apof<tm1(KOMP)Vlcg>/Apof<tm1(KOMP)Vlcg> PMID:22363685
- Hp (haptoglobin): Hp<tm1Alev>/Hp<tm1Alev> PMID:17082477
- Mexis (macrophage expressed LXRa(NR1H3)-dependent amplifier of Abca1 transcription lncRNA): Mexis<tm1.1Pton>/Mexis<tm1.1Pton> PMID:29431742
- Nceh1 (neutral cholesterol ester hydrolase 1): Nceh1<tm1Ishi>/Nceh1<tm1Ishi> PMID:19723498
- Rxrb (retinoid X receptor beta): Rxrb<tm1Mma>/Rxrb<tm1Mma> PMID:14993927

Phenotype: decreased cholesterol efflux
reduced level of removal of excess cholesterol from cells by an active transport pathway
Identifier: MP:0003193
Synonyms: reduced cholesterol efflux
Parent terms: is a abnormal cholesterol transport
